# Alopecia Areata

Organism: Homo sapiens
Source: Enrichr library PhenGenI Association 2021
Set type: genes mapped to variants associated with a trait
Resource: https://www.ncbi.nlm.nih.gov/gap/phegeni

Genes (12):
- IL21 (interleukin 21)
- RAET1M (retinoic acid early transcript 1M (pseudogene))
- LOC102723878 (uncharacterized LOC102723878)
- MTCO3P1 (MT-CO3 pseudogene 1)
- CTLA4 (cytotoxic T-lymphocyte associated protein 4)
- IL2 (interleukin 2)
- STX17 (syntaxin 17)
- HLA-DQA2 (major histocompatibility complex, class II, DQ alpha 2)
- PHB1P1 (PHB1 pseudogene 1)
- NPM1P33 (nucleophosmin 1 pseudogene 33)
- IL2RA (interleukin 2 receptor subunit alpha)
- IKZF4 (IKAROS family zinc finger 4)
